axonemal microtubule
Sus scrofa, Gene Ontology annotations

A microtubule in the axoneme of a eukaryotic cilium or flagellum; an axoneme contains nine modified doublet microtubules, which may or may not surround a pair of single microtubules.

Identifier: GO:0005879
Parent terms: is a cytoplasmic microtubule; part of axoneme
Child terms with annotated genes: A axonemal microtubule (32)
Aspect: cellular component
Evidence codes: IBA biological aspect of ancestor; IEA electronic annotation; ISS sequence or structural similarity

Genes annotated directly (3):
- CFAP52 (cilia and flagella associated protein 52): located in, ISS; IEA
- ENKUR (enkurin, TRPC channel interacting protein): is active in, IBA | located in, ISS; IEA
- CFAP45 (cilia and flagella associated protein 45): located in, ISS

Genes annotated directly: is active in, IBA | located in, IEA (9):
- SPAG8 (sperm associated antigen 8)
- EFHC2 (EF-hand domain containing 2)
- EFHB (EF-hand domain family member B)
- CFAP107 (cilia and flagella associated protein 107)
- SAXO1 (stabilizer of axonemal microtubules 1)
- NME7 (NME/NM23 family member 7)
- CEP162 (centrosomal protein 162)
- CFAP20 (cilia and flagella associated protein 20)
- CFAP210 (cilia and flagella associated protein 210)

Genes annotated directly: located in, IEA (20):
CFAP126 CFAP141 CFAP161 CFAP276 CFAP53 CFAP77 CFAP95 CIMIP2B CIMIP2C EFHC1 KIF9 MNS1 PACRG PIERCE1 PIERCE2 RIBC2 SPACA9 TEKT1 TEKT2 TEKT3

Further genes annotated to more specific terms (12):
- RIBC1 (RIB43A domain with coiled-coils 1)
- SPMIP8 (sperm microtubule inner protein 8)
- TEKT4 (tektin 4)
- TEKTL1 (tektin like 1)
- SPMIP9 (sperm microtubule inner protein 9)
- CFAP90 (cilia and flagella associated protein 90)
- TEKTIP1 (tektin bundle interacting protein 1)
- TEKT5 (tektin 5)
- CIMIP2A (ciliary microtubule inner protein 2A)
- SPMIP11 (sperm microtubule inner protein 11)
- SPMIP10 (sperm microtubule inner protein 10)
- SPMIP6 (sperm microtubule inner protein 6)
